microRNA set: RP11-176D17.3
Species: Homo sapiens
Database: miEAA, NPInter mature

microRNAs (1):
hsa-miR-106a-3p
